Gene list: Regulation of Vasculature Development (GO:1901342)
Species: Homo sapiens
Database: Enrichr library GO Biological Process 2026
Set type: genes annotated to a Gene Ontology biological process
Resource: http://www.geneontology.org/

Genes (35):
ADGRA2, BMPER, CCM2, CTNNB1, CXCL12, CXCL13, CXCR4, EGLN1, EMP2, EPHA2, ERBB2, ETS1, FGF2, GPNMB, HMOX1, IL6, KRIT1, KRT1, LEP, NF1, OR10J5, PDCD10, PDE3B, PIK3CG, PLXND1,
RAPGEF3, RNH1, SFRP1, SP100, TGFB1, TGFBR1, TSPAN12, VASH1, VASH2, WARS1
